Organism: Mus musculus
Source: Mouse Genome Informatics, Mammalian Phenotype annotations of single-gene genotypes

Genes whose perturbation gives this phenotype (4):
- Jag2 (jagged 2): Jag2<tm1Grid>/Jag2<tm1Grid> PMID:9531541; Jag2<sm>/Jag2<sm> PMID:4305644
- Lrp4 (low density lipoprotein receptor-related protein 4): Lrp4<tm1Her>/Lrp4<tm1Her> PMID:16207730
- Dkk1 (dickkopf WNT signaling pathway inhibitor 1): Dkk1<tm1Lmgd>/Dkk1<tm1Lmgd> PMID:11702953
- Gli3 (GLI-Kruppel family member GLI3): Gli3<Xt>/Gli3<Xt> PMID:6049666

Phenotype: thick apical ectodermal ridge
increase in the thickness of the multilayered ectodermal region at the tip of a limb bud necessary for the proper development of the underlying mesenchyme
Identifier: MP:0001678
Synonyms: thick AER
Parent terms: is a abnormal apical ectodermal ridge morphology
